Organism: Mus musculus (genes given as human orthologs)
Source: Harmonizome dataset MPO Gene-Phenotype Associations
Set type: phenotype
Association: gene-phenotype associations from phenotyping studies of knockout mice
Measurement: association by various assays depending on phenotype

Genes (19):
- TTLL1 (TTL family tubulin polyglutamylase complex subunit L1)
- DNAAF2 (dynein axonemal assembly factor 2)
- HYDIN (HYDIN axonemal central pair apparatus protein)
- DNAH11 (dynein axonemal heavy chain 11)
- ROPN1L (rhophilin associated tail protein 1 like)
- ODAD3 (outer dynein arm docking complex subunit 3)
- AK7 (adenylate kinase 7)
- DNAI1 (dynein axonemal intermediate chain 1)
- DNAAF4 (dynein axonemal assembly factor 4)
- ODAD2 (outer dynein arm docking complex subunit 2)
- TEKT2 (tektin 2)
- PCSK5 (proprotein convertase subtilisin/kexin type 5)
- CIROZ (ciliated left-right organizer protein containing ZP-N domains)
- SPEF2 (sperm flagellar and cilia associated 2)
- NME7 (NME/NM23 family member 7)
- DAW1 (dynein assembly factor with WD repeats 1)
- DNAAF3 (dynein axonemal assembly factor 3)
- DNAH5 (dynein axonemal heavy chain 5)
- CCDC39 (coiled-coil domain 39 molecular ruler complex subunit)

Gene set: abnormal respiratory motile cilium physiology
Any functional anomaly of the respiratory motile cilia. (Human Phenotype Ontology, HP_0012261)
Link: http://www.informatics.jax.org/searches/Phat.cgi?id=MP:0011055
